MAN1B1
Homo sapiens, miEAA, miRTarBase mature

microRNAs (2):
- hsa-miR-125b-5p
- hsa-miR-1-3p
